Disease: atrial heart septal defect 3
Species: Rattus norvegicus
Database: Rat Genome Database disease ontology annotations
Description: An atrial heart septal defect type 3 that has material basis in heterozygous mutation in the myosin heavy chain-6 gene (MYH6) on chromosome 14q12.
Identifier: DOID:0110108
Synonyms: ASD3; atrial septal defect 3
Parent terms: is a atrial heart septal defect; is a genetic disease
Evidence codes: ISO sequence orthology

Genes annotated directly (1):
- Myh6 (myosin heavy chain 6): ISO from CTD; ISO from OMIM; ISO from ClinVar PMID:11815426
